Disease: mucopolysaccharidosis
Species: Mus musculus
Database: Alliance of Genome Resources disease annotations
Description: A lysosomal storage disease that involves the accumulation of glycosaminoglycans in the tissues and their excretion in the urine.
Identifier: DOID:12798
Synonyms: mucopolysaccharidoses
Parent terms: is a carbohydrate metabolic disorder; is a mucinoses; is a lysosomal storage disease
Child terms with annotated genes: mucopolysaccharidosis IX (1); mucopolysaccharidosis X (1); mucopolysaccharidosis II (1); mucopolysaccharidosis VI (4); mucopolysaccharidosis III (5); mucopolysaccharidosis I (1); mucopolysaccharidosis type VII (1); mucopolysaccharidosis IV (3)
Evidence codes: IEA electronic annotation; TAS traceable author statement

Associated genes (5):
- Gusb (glucuronidase, beta): marker via orthology, IEA based on Gusb (Rno)
- Hyal1 (hyaluronoglucosaminidase 1): implicated via orthology, IEA based on HYAL1 (Hsa)
- Naglu (alpha-N-acetylglucosaminidase (Sanfilippo disease IIIB)): implicated via orthology, IEA based on K09E4.4 (Cel)
- Arsg (arylsulfatase G): implicated, TAS (Arsg<tm1Tdi>) PMID:22689975
- Vps33a (VPS33A CORVET/HOPS core subunit): implicated via orthology, IEA based on VPS33A (Hsa)

Further genes annotated to more specific terms (14):
- Adamts5 (ADAM metallopeptidase with thrombospondin type 1 motif 5)
- Arsb (arylsulfatase B)
- Arsk (arylsulfatase K)
- Ccl11 (C-C motif chemokine ligand 11)
- Coasy (Coenzyme A synthase)
- Galns (galactosamine (N-acetyl)-6-sulfatase)
- Glb1 (galactosidase, beta 1)
- Gns (glucosamine (N-acetyl)-6-sulfatase)
- Hgsnat (heparan-alpha-glucosaminide N-acetyltransferase)
- Ids (iduronate 2-sulfatase)
- Idua (iduronidase, alpha-L)
- Sgsh (N-sulfoglucosamine sulfohydrolase (sulfamidase))
- Tnf (tumor necrosis factor)
- Tnfsf11 (tumor necrosis factor (ligand) superfamily, member 11)
